Organism: Mus musculus
Source: Gene Ontology annotations
Aspect: molecular function
Evidence codes: IBA biological aspect of ancestor; IEA electronic annotation; ISO sequence orthology; ISS sequence or structural similarity; NAS non-traceable author statement

Genes annotated directly (1):
- Coq3: enables, IEA; ISS; IBA; ISO; 1 more

Complexes and other annotated entities (1):
- CoQ biosynthetic complex: enables, NAS PMID:28927698

GO term: polyprenyldihydroxybenzoate methyltransferase activity
Catalysis of the reaction: a 3,4-dihydroxy-5-all-trans-polyprenylbenzoate + S-adenosyl-L-methionine = a 3-methoxy,4-hydroxy-5-all-trans-polyprenylbenzoate + S-adenosyl-L-homocysteine + H+.
Identifier: GO:0010420
Synonyms: 3,4-dihydroxy-5-polyprenylbenzoic acid O-methyltransferase activity
Parent terms: is a S-adenosylmethionine-dependent methyltransferase activity
